Organism: Bos taurus
Source: Gene Ontology annotations
Aspect: cellular component
Evidence codes: IBA biological aspect of ancestor; IDA direct assay; IEA electronic annotation; ISS sequence or structural similarity

Genes annotated directly (7):
- ADRB2 (adrenoceptor beta 2): part of, ISS; IEA
- ADRB3 (adrenoceptor beta 3): part of, ISS
- CALCRL: part of, IDA PMID:15613468
- FSHR: part of, IEA; ISS
- GPRC5C: part of, IEA; IBA
- OLR1: part of, IEA; IBA
- TNFRSF1A: part of, IEA; IBA

Genes annotated directly: part of, IBA (40):
- IL13RA2
- BMPR2
- ROS1
- LOC516008
- IL31RA
- PDGFRB
- ALK
- FGFR1
- MST1R
- PRLR
- GPR37L1
- LOC529792
- IL2RG
- IL3RA
- IL12RB1
- BMPR1A
- ROR2
- GFRA4
- TEK
- PTPRQ
- TIE1 (tyrosine kinase with immunoglobulin like and EGF like domains 1)
- FGFR4
- AMHR2
- IL6R
- PDGFRA
- GPRC5A
- GFRA1
- EPHA1
- EPHA8
- GFRA2
- RET (ret proto-oncogene)
- TYRO3 (TYRO3 protein tyrosine kinase)
- MERTK (MER proto-oncogene, tyrosine kinase)
- TLR2
- EPHA2
- IL12RB2
- KIT
- FLT3
- MET
- PLA2R1

Genes annotated directly: part of, IBA; IEA (13):
AMN EGFR GPR160 GPR61 IL6ST KCTD8 LEPR LIFR LRP2 MUSK NTRK2 P2RX2 PTPRB

Genes annotated directly: part of, IEA (84):
- SMAD3 (SMAD family member 3)
- CUBN (cubilin)
- GHR
- FSHB (follicle stimulating hormone subunit beta)
- TSHR
- GRM7
- RAMP2
- TRADD (TNFRSF1A associated via death domain)
- RXRA
- PTPRA
- TGFBR3
- NPR1
- IL13 (interleukin 13)
- RAMP3
- LDLR
- INSRR
- DDR1
- IL20RB
- VIPR1
- ITPR2
- ADGRV1
- PIGR
- ERBB2
- NOTCH2
- GPR101
- IL10RB
- TLR6
- RNMT (RNA guanine-7 methyltransferase)
- IMPG2 (interphotoreceptor matrix proteoglycan 2)
- GABRQ
- ACVR1B
- PLXDC1 (plexin domain containing 1)
- NOTCH3
- TRPC1
- ITGB7 (integrin subunit beta 7)
- ADRA2A (adrenoceptor alpha 2A)
- IL22RA1
- ITPR3
- MCOLN1 (mucolipin TRP cation channel 1)
- TRAF2
- IL11 (interleukin 11)
- LEP (leptin)
- LOXL4 (lysyl oxidase like 4)
- RIPK1
- THPO (thrombopoietin)
- LRP1
- IL22 (interleukin 22)
- NOTCH1
- GABBR1
- CSF1R
- FLT1
- TAOK2 (TAO kinase 2)
- MPL
- TAS1R2
- TGFBR2
- EPO (erythropoietin)
- MTTP (microsomal triglyceride transfer protein)
- IL1RAP
- EPOR
- NR1H4
- IL23R
- PTPRN2
- NBR1
- LRP5
- TLR7
- LRP8
- NR1H3
- IL24 (interleukin 24)
- ITGB6 (integrin subunit beta 6)
- NT5DC3 (5'-nucleotidase domain containing 3)
- TNFRSF11B
- VLDLR
- IFNAR1
- SLITRK5 (SLIT and NTRK like family member 5)
- NTRK1
- MTNR1A
- PEX5L (peroxisomal biogenesis factor 5 like)
- TLR10
- GPR63
- IL27RA
- GPBAR1
- FCRL5
- ENG (endoglin)
- IL36R

Further genes annotated to more specific terms (164):
ITGA7, ITGBL1, GRIN2A, CD14, CPT1C, ITGAE, GABRP, CD247, TLR4, GRIN3B, TRAF5, AIP, ARNT2, GRIK5, CD6, GRM1, PLXND1, IL22RA2, TFR2, GABRA6, EPS8, LOC101904063, IL10RA, CHRNA9, PLXNA1,
ITGA6, CHRNB1, IGF1R, ITGB1, ITGA3, CHRNE, ITGAM, HTR2B, ITGAD, GRIN2D, IFNLR1, JAK2, OSMR, ACVR2B, SEMA4D, CSF2, CHRNA1, SYK, CHRNB4, CHRNB3, GP5, CACNG8, CSF2RA, CHRNA3, IL6,
GRID2, AHRR, CXCL8, GRIA3, DRD2, ACVR2A, ITGB3, IL4, ITGA10, RNF31, ACVR1C, GABRG2, IL1R2, IL2RB, ITGA4, SDCBP, CHRNA4, IL13RA1, CD44, CACNG4, GABRA3, IL18R1, CHRNB2, GRIA2, VWC2,
GNAT1, ITGB5, GRIN2C, IL18RAP, HJV, OLFM3, GPR156, CHRNA7, GABRA2, PLXNA3, ITGAL, CD40, CACNG3, E1BIH3, LTA, NRN1, GABRB2, TAS1R3, HTR1B, HTR2A, TGFBR1, ARNT, CD74, GRIA1, SACM1L,
GABRA5, VWC2L, TFRC, PLXNB3, CHRNA6, IL10, ACVRL1, SHISA9, GP1BA, GABRR2, ABHD6, CD79B, CHRNG, IL15, ACVR1, EMILIN1, ITGAV, GABRB1, CHRNA5, CACNG7, IL20, SKAP1, ITGA1, GABBR2, ALCAM,
ITGB2, CHRNA2, TRAF6, CD3D, HTR3B, ITGB8, ITGA2B, TRAT1, TNFSF14, SHISA8, RHO, CD3G, CHRND, LY96, IL2, DLG4, GRIN1, GP9, ITGA9, SHISA6, GRIN2B, HTR3A, CACNG5, GABRG1, CD3E,
PLXNB1, ITGA2, ITGA5, E1B863, CD79A, GABRA1, ITGA8, GABRA4, GABRR3, HSP90AB1, GRIK4, ITGB4, ITGA11, TMIGD2

GO term: signaling receptor complex
Any protein complex that binds a signaling molecule such as a hormone, neurotransmitter, molecular pattern recognition receptor (PAMPs and DAMPS), or an intracellular messenger to initiate a change in cell function.
Identifier: GO:0043235
Parent terms: is a protein-containing complex
Child terms with annotated genes: semaphorin receptor complex (7); tumor necrosis factor receptor superfamily complex (5); aryl hydrocarbon receptor complex (5); macrophage migration inhibitory factor receptor complex (2); lipopolysaccharide receptor complex (3); growth hormone receptor complex (2); serotonin receptor complex (2); G protein-coupled serotonin receptor complex (3); plasma membrane signaling receptor complex (149); decoy receptor complex (3); GABA receptor complex (15); taste receptor complex (2); interleukin-15 receptor complex (3); interleukin-10 receptor complex (3)
